Organism: Caenorhabditis elegans
Source: WormEnrichr library GO Molecular Function 2018
Set type: genes annotated to a Gene Ontology molecular function

Genes (18):
- vha-5 (V-type proton ATPase 116 kDa subunit a 2)
- vha-2 (V-type proton ATPase 16 kDa proteolipid subunit c 3)
- vha-11 (V-type proton ATPase subunit C)
- vha-6 (V-type proton ATPase 116 kDa subunit a 3)
- vha-1 (V-type proton ATPase 16 kDa proteolipid subunit c 1)
- asg-2 (putative ATP synthase subunit g 2, mitochondrial)
- vha-7 (V-type proton ATPase 116 kDa subunit a 4)
- vha-4 (V-type proton ATPase 21 kDa proteolipid subunit c'')
- vha-16 (V-type proton ATPase subunit)
- vha-13 (V-type proton ATPase catalytic subunit A)
- asg-1 (putative ATP synthase subunit g 1, mitochondrial)
- unc-32 (V-type proton ATPase 116 kDa subunit a 1)
- asb-1 (ATP synthase F(0) complex subunit B1, mitochondrial)
- atp-5 (ATP synthase subunit d, mitochondrial)
- F58F12.1 (ATP synthase subunit delta, mitochondrial)
- asb-2 (ATP synthase F(0) complex subunit B2, mitochondrial)
- vha-12 (V-type proton ATPase subunit B 1)
- Y82E9BR.3 (ATP synthase c subunit)

Gene list: ATPase activity, coupled to transmembrane movement of ions, rotational mechanism (GO:0044769)
